Organism: Drosophila melanogaster
Source: Gene Ontology annotations
Aspect: biological process
Evidence codes: IDA direct assay; IMP mutant phenotype; IPI physical interaction

Genes annotated directly (4):
- Tl (Toll): involved in, IDA PMID:31088910
- lncRNA:Vinr (VSR interacting RNA): involved in, IPI with UniProtKB:O36966 PMID:31917956
- Dcr-2 (Dicer-2): involved in, IMP PMID:18953338
- Toll-7 (Toll-7): involved in, IDA PMID:31088910

GO term: detection of virus
The series of events in which a stimulus from a virus is received and converted into a molecular signal.
Identifier: GO:0009597
Parent terms: is a response to virus
